# autophagy of mitochondrion (GO:0000422)

Organism: Homo sapiens
Source: miEAA, GO Annotations indirect mature

microRNAs (590):
hsa-miR-6730-5p, hsa-miR-4734, hsa-miR-221-3p, hsa-miR-196a-5p, hsa-miR-6782-5p, hsa-miR-1205, hsa-miR-99a-5p, hsa-miR-4494, hsa-miR-155-5p, hsa-miR-4758-3p, hsa-miR-302a-3p, hsa-miR-4710, hsa-miR-497-5p, hsa-miR-6825-5p, hsa-miR-377-3p, hsa-miR-3691-3p, hsa-miR-6796-3p, hsa-miR-6847-3p, hsa-miR-6515-5p, hsa-miR-4713-5p, hsa-miR-4293, hsa-miR-3908, hsa-miR-6802-3p, hsa-miR-6887-3p, hsa-miR-4694-5p,
hsa-miR-4524a-3p, hsa-miR-4500, hsa-miR-6791-5p, hsa-miR-15b-5p, hsa-miR-1276, hsa-miR-208b-3p, hsa-miR-4284, hsa-miR-4533, hsa-miR-374b-5p, hsa-miR-4789-3p, hsa-miR-4439, hsa-miR-23a-5p, hsa-miR-6867-3p, hsa-miR-20b-5p, hsa-miR-30a-5p, hsa-miR-92a-1-5p, hsa-miR-659-5p, hsa-miR-888-3p, hsa-miR-146a-5p, hsa-miR-193b-3p, hsa-miR-6792-5p, hsa-miR-629-3p, hsa-miR-127-5p, hsa-miR-6879-3p, hsa-miR-7159-5p,
hsa-miR-1294, hsa-miR-548x-3p, hsa-miR-6835-5p, hsa-miR-4717-3p, hsa-miR-488-5p, hsa-miR-6780b-5p, hsa-miR-6507-3p, hsa-miR-455-3p, hsa-miR-4726-5p, hsa-miR-4298, hsa-miR-4775, hsa-miR-5087, hsa-miR-525-5p, hsa-miR-1226-5p, hsa-miR-4292, hsa-miR-4708-3p, hsa-miR-4518, hsa-miR-98-5p, hsa-miR-3942-5p, hsa-miR-3926, hsa-miR-107, hsa-miR-9500, hsa-miR-320a-3p, hsa-miR-143-3p, hsa-miR-133a-3p,
hsa-miR-1470, hsa-miR-433-3p, hsa-miR-1910-3p, hsa-miR-1299, hsa-miR-376a-3p, hsa-miR-4512, hsa-miR-3187-3p, hsa-miR-1237-5p, hsa-miR-302c-3p, hsa-miR-1914-3p, hsa-miR-133b, hsa-miR-139-5p, hsa-miR-4793-3p, hsa-miR-6857-3p, hsa-miR-4643, hsa-miR-21-5p, hsa-miR-6834-5p, hsa-miR-106a-3p, hsa-miR-6731-5p, hsa-miR-4685-3p, hsa-miR-6720-5p, hsa-miR-4761-5p, hsa-miR-885-5p, hsa-miR-7974, hsa-miR-6808-3p,
hsa-miR-10a-3p, hsa-miR-4760-3p, hsa-miR-1207-3p, hsa-miR-4687-3p, hsa-miR-519d-3p, hsa-miR-124-3p, hsa-miR-103a-3p, hsa-miR-548aj-5p, hsa-miR-520c-3p, hsa-miR-6744-3p, hsa-miR-6805-5p, hsa-miR-1184, hsa-miR-7150, hsa-miR-6878-5p, hsa-miR-3127-5p, hsa-miR-6807-5p, hsa-miR-4709-5p, hsa-miR-139-3p, hsa-miR-571, hsa-miR-4722-5p, hsa-miR-483-5p, hsa-miR-4435, hsa-miR-3928-5p, hsa-miR-216a-5p, hsa-miR-6806-3p,
hsa-miR-216b-5p, hsa-miR-4755-5p, hsa-miR-4679, hsa-miR-149-3p, hsa-miR-7158-3p, hsa-miR-142-3p, hsa-miR-6798-5p, hsa-miR-27a-3p, hsa-miR-508-5p, hsa-miR-4475, hsa-miR-519b-3p, hsa-miR-23b-3p, hsa-miR-3925-5p, hsa-miR-6793-3p, hsa-miR-15a-5p, hsa-miR-6749-3p, hsa-miR-4433b-5p, hsa-miR-4698, hsa-miR-485-5p, hsa-miR-3613-3p, hsa-miR-1248, hsa-miR-3621, hsa-miR-2053, hsa-miR-124-5p, hsa-miR-6507-5p,
hsa-miR-4786-3p, hsa-miR-224-5p, hsa-miR-3174, hsa-miR-6738-5p, hsa-let-7c-5p, hsa-miR-548aj-3p, hsa-miR-6134, hsa-miR-195-5p, hsa-miR-1266-5p, hsa-miR-6831-5p, hsa-miR-200b-3p, hsa-miR-505-3p, hsa-miR-877-5p, hsa-miR-4731-3p, hsa-miR-4725-3p, hsa-miR-6781-5p, hsa-miR-7977, hsa-miR-6785-5p, hsa-miR-6826-5p, hsa-miR-520b-3p, hsa-miR-519c-3p, hsa-miR-372-3p, hsa-miR-4757-5p, hsa-miR-4682, hsa-miR-299-5p,
hsa-miR-1227-3p, hsa-miR-484, hsa-miR-4451, hsa-miR-6791-3p, hsa-miR-548j-3p, hsa-miR-548am-3p, hsa-miR-370-5p, hsa-miR-6734-5p, hsa-miR-6846-5p, hsa-miR-939-5p, hsa-miR-3162-3p, hsa-miR-16-5p, hsa-miR-3136-5p, hsa-miR-7151-3p, hsa-miR-4802-3p, hsa-miR-181a-5p, hsa-miR-4684-3p, hsa-miR-1304-3p, hsa-miR-6729-5p, hsa-miR-520a-5p, hsa-miR-3158-5p, hsa-miR-4446-5p, hsa-miR-106b-5p, hsa-miR-6865-3p, hsa-miR-4524a-5p,
hsa-miR-3180-5p, hsa-miR-3202, hsa-miR-4733-3p, hsa-miR-202-3p, hsa-miR-23b-5p, hsa-miR-6779-3p, hsa-miR-520e-3p, hsa-miR-4436b-3p, hsa-miR-661, hsa-miR-935, hsa-miR-19b-3p, hsa-miR-494-3p, hsa-miR-4649-5p, hsa-miR-8069, hsa-miR-122-5p, hsa-miR-603, hsa-miR-4534, hsa-miR-132-3p, hsa-miR-4756-5p, hsa-miR-4271, hsa-miR-362-3p, hsa-miR-383-5p, hsa-miR-6086, hsa-miR-5589-5p, hsa-miR-4294,
hsa-miR-4712-3p, hsa-miR-548ah-3p, hsa-miR-3175, hsa-miR-548e-5p, hsa-miR-4736, hsa-miR-548ae-3p, hsa-miR-6860, hsa-miR-5698, hsa-miR-639, hsa-miR-4653-3p, hsa-miR-504-3p, hsa-miR-3618, hsa-miR-373-3p, hsa-miR-548f-5p, hsa-miR-214-3p, hsa-miR-7843-3p, hsa-miR-2113, hsa-miR-6801-5p, hsa-miR-6512-3p, hsa-miR-520d-5p, hsa-miR-4276, hsa-miR-3652, hsa-miR-759, hsa-miR-450a-2-3p, hsa-miR-6776-5p,
hsa-miR-550b-2-5p, hsa-miR-4504, hsa-miR-6837-5p, hsa-miR-3611, hsa-miR-4800-5p, hsa-miR-96-5p, hsa-miR-548p, hsa-miR-3661, hsa-miR-3153, hsa-miR-5195-5p, hsa-miR-367-5p, hsa-miR-20a-5p, hsa-miR-4687-5p, hsa-miR-6799-5p, hsa-miR-5010-3p, hsa-miR-505-5p, hsa-miR-6861-5p, hsa-miR-5189-3p, hsa-miR-4739, hsa-miR-143-5p, hsa-miR-6816-5p, hsa-miR-519a-3p, hsa-miR-8071, hsa-miR-6877-5p, hsa-miR-595,
hsa-miR-1914-5p, hsa-miR-4801, hsa-miR-190a-5p, hsa-miR-3616-5p, hsa-miR-3140-5p, hsa-miR-6883-5p, hsa-miR-6884-5p, hsa-miR-5093, hsa-miR-3184-5p, hsa-miR-6828-5p, hsa-miR-371a-3p, hsa-miR-6878-3p, hsa-miR-744-5p, hsa-miR-6514-5p, hsa-miR-3619-5p, hsa-miR-600, hsa-miR-6132, hsa-miR-615-3p, hsa-miR-642a-5p, hsa-miR-323a-3p, hsa-let-7g-5p, hsa-let-7b-5p, hsa-miR-761, hsa-miR-892b, hsa-miR-4469,
hsa-miR-3180-3p, hsa-miR-5194, hsa-let-7f-5p, hsa-miR-4252, hsa-miR-524-5p, hsa-miR-17-3p, hsa-miR-28-5p, hsa-miR-4489, hsa-miR-339-5p, hsa-miR-212-5p, hsa-miR-6501-3p, hsa-miR-633, hsa-miR-122b-5p, hsa-miR-4677-3p, hsa-miR-4640-3p, hsa-miR-6851-5p, hsa-miR-6774-5p, hsa-miR-6895-5p, hsa-miR-6753-5p, hsa-miR-101-3p, hsa-miR-331-3p, hsa-miR-208a-3p, hsa-miR-4763-3p, hsa-miR-4430, hsa-miR-215-5p,
hsa-miR-5006-3p, hsa-miR-5588-3p, hsa-miR-26b-5p, hsa-miR-3940-3p, hsa-miR-193b-5p, hsa-miR-6881-5p, hsa-miR-7151-5p, hsa-miR-34a-5p, hsa-miR-4287, hsa-miR-1343-5p, hsa-miR-3150a-3p, hsa-miR-6783-5p, hsa-miR-7703, hsa-miR-181d-5p, hsa-miR-4308, hsa-miR-302b-3p, hsa-miR-3909, hsa-miR-224-3p, hsa-miR-766-3p, hsa-miR-1252-3p, hsa-miR-1226-3p, hsa-miR-3974, hsa-miR-154-5p, hsa-miR-9-5p, hsa-let-7a-5p,
hsa-miR-296-3p, hsa-miR-3927-3p, hsa-miR-320c, hsa-miR-302d-3p, hsa-miR-573, hsa-miR-6756-5p, hsa-miR-4499, hsa-miR-3929, hsa-miR-181a-3p, hsa-miR-6855-3p, hsa-miR-2355-3p, hsa-miR-30b-5p, hsa-miR-4697-5p, hsa-miR-6504-3p, hsa-miR-186-5p, hsa-miR-1262, hsa-miR-6733-5p, hsa-miR-4632-5p, hsa-miR-4423-5p, hsa-miR-1285-3p, hsa-miR-5697, hsa-miR-744-3p, hsa-miR-1302, hsa-miR-588, hsa-miR-106a-5p,
hsa-miR-3620-3p, hsa-miR-4286, hsa-miR-6735-5p, hsa-miR-3180, hsa-miR-93-5p, hsa-miR-875-3p, hsa-miR-8075, hsa-miR-4772-3p, hsa-miR-181b-5p, hsa-miR-1247-3p, hsa-miR-1303, hsa-miR-6852-5p, hsa-miR-2110, hsa-miR-130a-3p, hsa-miR-921, hsa-miR-6879-5p, hsa-miR-421, hsa-miR-548s, hsa-miR-4753-5p, hsa-miR-708-5p, hsa-miR-1231, hsa-miR-548a-3p, hsa-miR-939-3p, hsa-miR-4703-5p, hsa-miR-6795-5p,
hsa-miR-198, hsa-miR-2392, hsa-miR-646, hsa-miR-631, hsa-miR-4728-5p, hsa-miR-6849-3p, hsa-miR-575, hsa-miR-891a-3p, hsa-miR-6861-3p, hsa-miR-548c-3p, hsa-miR-6753-3p, hsa-miR-492, hsa-miR-6504-5p, hsa-miR-335-5p, hsa-miR-3135b, hsa-miR-6829-3p, hsa-miR-5693, hsa-miR-1343-3p, hsa-miR-27b-5p, hsa-miR-4272, hsa-miR-8085, hsa-miR-5189-5p, hsa-miR-3064-5p, hsa-miR-1909-3p, hsa-miR-451b,
hsa-miR-548g-5p, hsa-miR-4323, hsa-miR-324-5p, hsa-miR-4474-5p, hsa-miR-203b-3p, hsa-miR-137-3p, hsa-miR-4761-3p, hsa-miR-4701-3p, hsa-miR-4478, hsa-miR-6813-3p, hsa-miR-328-5p, hsa-miR-637, hsa-miR-6722-3p, hsa-miR-10a-5p, hsa-miR-210-3p, hsa-miR-555, hsa-miR-6823-5p, hsa-miR-30c-1-3p, hsa-miR-6128, hsa-miR-8063, hsa-miR-4701-5p, hsa-miR-1267, hsa-miR-4651, hsa-miR-6511a-5p, hsa-miR-520d-3p,
hsa-miR-548az-3p, hsa-miR-4772-5p, hsa-miR-1255b-2-3p, hsa-miR-6840-3p, hsa-miR-520a-3p, hsa-miR-4495, hsa-miR-129-5p, hsa-miR-548e-3p, hsa-miR-302e, hsa-miR-7161-3p, hsa-miR-30b-3p, hsa-miR-30c-2-3p, hsa-miR-374a-5p, hsa-miR-376b-3p, hsa-miR-612, hsa-miR-6783-3p, hsa-miR-375-3p, hsa-miR-466, hsa-miR-2355-5p, hsa-miR-218-5p, hsa-miR-7973, hsa-miR-548aw, hsa-miR-6887-5p, hsa-miR-4667-3p, hsa-miR-6857-5p,
hsa-miR-1827, hsa-miR-30c-5p, hsa-miR-3658, hsa-miR-6848-5p, hsa-miR-608, hsa-miR-6165, hsa-miR-548aq-3p, hsa-miR-548x-5p, hsa-miR-4274, hsa-miR-30a-3p, hsa-miR-582-5p, hsa-miR-4795-5p, hsa-miR-4524b-5p, hsa-miR-548ar-3p, hsa-miR-3139, hsa-miR-7153-5p, hsa-miR-6852-3p, hsa-miR-7843-5p, hsa-miR-4755-3p, hsa-miR-424-5p, hsa-miR-6501-5p, hsa-miR-200b-5p, hsa-miR-1233-3p, hsa-miR-6739-5p, hsa-miR-1468-3p,
hsa-miR-545-3p, hsa-miR-885-3p, hsa-miR-548f-3p, hsa-miR-7515, hsa-miR-3120-3p, hsa-let-7i-5p, hsa-miR-17-5p, hsa-miR-4652-3p, hsa-miR-4535, hsa-miR-7-5p, hsa-miR-3689d, hsa-miR-24-3p, hsa-miR-8057, hsa-miR-4427, hsa-miR-199a-5p, hsa-miR-6780a-3p, hsa-miR-4648, hsa-miR-7107-3p, hsa-miR-6758-5p, hsa-miR-329-3p, hsa-miR-100-5p, hsa-miR-6838-5p, hsa-miR-6856-5p, hsa-miR-3922-5p, hsa-miR-4303,
hsa-miR-19a-3p, hsa-miR-8055, hsa-miR-3688-3p, hsa-miR-8082, hsa-miR-802, hsa-miR-6836-5p, hsa-miR-196a-3p, hsa-miR-3918, hsa-miR-182-5p, hsa-miR-767-3p, hsa-miR-1321, hsa-miR-3187-5p, hsa-miR-3941, hsa-miR-7113-3p, hsa-miR-423-5p, hsa-miR-181c-5p, hsa-miR-204-5p, hsa-miR-5190, hsa-miR-648, hsa-miR-7160-3p, hsa-miR-6810-5p, hsa-miR-192-5p, hsa-miR-3616-3p, hsa-miR-6736-5p, hsa-miR-3978,
hsa-miR-6081, hsa-miR-5582-3p, hsa-miR-6890-3p, hsa-miR-3196, hsa-miR-1193, hsa-miR-5195-3p, hsa-miR-6763-5p, hsa-miR-4685-5p, hsa-let-7d-5p, hsa-miR-4458, hsa-miR-146b-3p, hsa-miR-146b-5p, hsa-miR-3692-3p, hsa-miR-27b-3p, hsa-miR-30d-5p, hsa-miR-8485, hsa-miR-4668-5p, hsa-miR-1207-5p, hsa-miR-103b, hsa-miR-503-5p, hsa-miR-377-5p, hsa-miR-4640-5p, hsa-miR-4484, hsa-let-7e-5p, hsa-miR-6766-5p,
hsa-miR-4721, hsa-miR-4488, hsa-miR-7851-3p, hsa-miR-4513, hsa-miR-30e-5p, hsa-miR-29a-3p, hsa-miR-4283, hsa-miR-6892-5p, hsa-miR-6788-5p, hsa-miR-4433a-5p, hsa-miR-548ao-3p, hsa-miR-145-5p, hsa-miR-92a-3p, hsa-miR-4676-5p, hsa-miR-3182
